ICD10:J
Homo sapiens, DISEASES (Jensen lab), knowledge channel; confidence from 1 to 5

Genes annotated directly (2):
- SAA1 (serum amyloid A1): confidence 4, AmyCo
- SAA2 (serum amyloid A2): confidence 4, AmyCo

Genes annotated directly: confidence 4, UniProtKB-KW (12):
NPSR1, DPP10, CHI3L1, ORMDL3, TBX21, IRAK3, CDHR3, PTGDR, PLA2G7, DENND1B, MUC7, ADAM33

Genes annotated directly: confidence 5, MedlinePlus (58):
- ABCA3 (ATP binding cassette subfamily A member 3)
- AKAP13 (A-kinase anchoring protein 13)
- ALK (ALK receptor tyrosine kinase)
- ATP11A (ATPase phospholipid transporting 11A)
- BRAF (B-Raf proto-oncogene, serine/threonine kinase)
- CDKN2A (cyclin dependent kinase inhibitor 2A)
- DDR2 (discoidin domain receptor tyrosine kinase 2)
- DKC1 (dyskerin pseudouridine synthase 1)
- DLEC1 (DLEC1 cilia and flagella associated protein)
- DPP9 (dipeptidyl peptidase 9)
- DSP (desmoplakin)
- EGFR (epidermal growth factor receptor)
- ELMOD2 (ELMO domain containing 2)
- ERBB2 (erb-b2 receptor tyrosine kinase 2)
- FAM13A (family with sequence similarity 13 member A)
- FLCN (folliculin)
- HLA-DPB1 (major histocompatibility complex, class II, DP beta 1)
- HLA-DRB1 (major histocompatibility complex, class II, DR beta 1)
- IRF1 (interferon regulatory factor 1)
- IVD (isovaleryl-CoA dehydrogenase)
- KEAP1 (kelch like ECH associated protein 1)
- KRAS (KRas proto-oncogene, GTPase)
- MAP2K1 (mitogen-activated protein kinase kinase 1)
- MAP3K8 (mitogen-activated protein kinase kinase kinase 8)
- MAPT (microtubule associated protein tau)
- MET (MET proto-oncogene, receptor tyrosine kinase)
- MICA (MHC class I polypeptide-related sequence A)
- MUC5B (mucin 5B, oligomeric mucus/gel-forming)
- NF1 (neurofibromin 1)
- NRAS (NRAS proto-oncogene, GTPase)
- NRG1 (neuregulin 1)
- PARN (poly(A)-specific ribonuclease)
- PIK3CA (phosphatidylinositol-4,5-bisphosphate 3-kinase catalytic subunit alpha)
- PPP2R1B (protein phosphatase 2 scaffold subunit Abeta)
- PRKN (parkin RBR E3 ubiquitin protein ligase)
- PTEN (phosphatase and tensin homolog)
- RASSF1 (Ras association domain family member 1)
- RB1 (RB transcriptional corepressor 1)
- RET (ret proto-oncogene)
- RIT1 (Ras like without CAAX 1)
- ROS1 (ROS proto-oncogene 1, receptor tyrosine kinase)
- RTEL1 (regulator of telomere elongation helicase 1)
- SFTPA1 (surfactant protein A1)
- SFTPA2 (surfactant protein A2)
- SFTPC (surfactant protein C)
- SLC34A2 (solute carrier family 34 member 2)
- SMARCA4 (SWI/SNF related BAF chromatin remodeling complex subunit ATPase 4)
- STK11 (serine/threonine kinase 11)
- STN1 (STN1 subunit of CST complex)
- TERC (telomerase RNA component)
- TERT (telomerase reverse transcriptase)
- TGFB1 (transforming growth factor beta 1)
- TINF2 (TERF1 interacting nuclear factor 2)
- TLR3 (toll like receptor 3)
- TOLLIP (toll interacting protein)
- TP53 (tumor protein p53)
- TSC1 (TSC complex subunit 1)
- TSC2 (TSC complex subunit 2)
